Organism: Homo sapiens
Source: Harmonizome dataset JASPAR Predicted Transcription Factor Targets
Set type: transcription factor
Association: target gene-transcription factor associations predicted using known transcription factor binding site motifs
Measurement: association by computational motif search

Genes (262):
MCF2, PLAA, ELAPOR1, CIDEC, RTN4, IFNA16, NBPF14, CDKAL1, BNC2, FGF12, RNF39, CCNG1, CYP21A2, SV2C, GABARAPL2, AMMECR1, GREB1, GCK, HNRNPLL, HDAC8, TTK, GNB5, ADGRG2, MTOR, FLOT1,
PSMD14, OPHN1, VN1R1, AIP, TMEM63A, CPNE1, MRPS30, DCAF4L1, TOGARAM1, ZNF324B, TMEM272, OR4C6, AGER, DDX43, ZNF518A, MILR1, HCG26, KRTAP19-5, COL28A1, PCDHA12, C1orf50, ZCCHC2, IFNA17, TRIM49D2, NUDT6,
SLC22A2, WDFY3, ACOT1, CYP4B1, DDX39B, SNX12, B3GALT2, TRIM5, PMS2, REXO1L1P, AKR1B10, JTB, ANKRD52, AGL, SASS6, RFLNB, SLC35D2, CEACAM3, LOC401242, AWAT1, TOMM20L, DENND6A, IFNA7, PALLD, UBE2D3,
FNDC7, KCNH5, C2orf15, ADAM5, TP73, FNBP1L, EFNB2, MIR3648-1, DUSP21, TRIM40, FCHO2, MAP3K4, OR11H2, ATP5F1A, SLCO6A1, RAB26, GIMAP5, A2M, RPS27L, VARS1, RBMXL3, CAP2, ESR1, ZNF876P, SLC25A26,
MTHFD2L, UBE2Q2, LSM2, TRIM26, PGK2, MIR3687-1, EMB, SERPINB7, SETD9, NEU1, PSMF1, OR2L2, FEM1B, NOX3, ZKSCAN7, PDE4D, SNORD84, TIGD7, ANOS1, RAN, PDCD6IP, CIB1, MT1B, NRXN3, PABPN1L,
TUBD1, KRT26, ART5, TNXB, GID8, DCN, GLRA1, LGALSL, BAZ2B, SIN3A, GPATCH3, REXO1L2P, MYDGF, MAP4K3, PSIP1, NOTCH2NLA, SPINT3, ATP6V1D, SIGMAR1, IMPG1, UGT2B11, LRCH2, PRRC2A, COX4I1, LOC442028,
SLC9A2, ATP6V1G2-DDX39B, MIRLET7F1, GNL1, KLHL32, OR2T10, PDS5B, SCARNA15, LOC100268168, IFNA21, CHD4, FAM177B, FBXW7, SLC37A1, SV2A, GLA, OR10Z1, IL27RA, ABL2, OR2T1, MESTIT1, ABCA9, ZFP57, HCP5, OR4A16,
IFI35, EFCAB3, IFNA4, LINC00685, TAC3, SNRPB, FANK1, THOC2, KLRF1, SLC16A6, ANXA8L1, LOC286367, ZFYVE1, WASHC2A, VASP, ZNF565, OPCML, KHDC4, RCN2, NRSN1, WDSUB1, POLR1B, NACAD, UGT2B28, PLCE1,
STATH, FCGR1BP, PSME3, CYP17A1, PPP1R1C, JAK2, RPAIN, EHMT2, HSPB1, MAPRE2, GPR160, ADAD1, PTGER3, DHCR24, TCF19, GTPBP6, RNF144A, PI4KB, GPR149, PANK1, NYAP2, CMTM3, PTPRK, LIMA1, HLA-E,
GPHRB, SPATS2L, TFF1, DTX4, KCTD3, NAV2, DIABLO, PEX5, COMT, PLEK, ZSCAN5A, ACTG2, FAAH2, BRD2, MIR302C, TNF, TMEM65, LRRFIP2, AAK1, GABRA2, IDE, NUDT15, SRBD1, RNF146, MIEN1,
MIR186, OR6N2, SOD2, WT1-AS, IRF5, NEBL, FPR2, MCUB, WFDC12, TEKT3, BLCAP, LRRC75A

Gene set: NKX3-1
NK3 homeobox 1. This gene encodes a homeobox-containing transcription factor. This transcription factor functions as a negative regulator of epithelial cell growth in prostate tissue. Aberrant expression of this gene is associated with prostate tumor progression. Alternate splicing results in multiple transcript variants of this gene. [provided by RefSeq, Jan 2012] (NCBI Entrez Gene Database, 4824)
Link: http://www.ncbi.nlm.nih.gov/gene/4824
